SCARA3
Homo sapiens, miEAA, NPInter mature

microRNAs (28):
hsa-miR-103a-2-5p hsa-miR-107 hsa-miR-143-3p hsa-miR-148a-3p hsa-miR-148b-3p hsa-miR-152-3p hsa-miR-183-3p hsa-miR-185-3p hsa-miR-190a-5p hsa-miR-190b-5p hsa-miR-1914-3p hsa-miR-202-3p hsa-miR-210-3p hsa-miR-221-3p hsa-miR-25-3p hsa-miR-3184-5p hsa-miR-3201 hsa-miR-33a-3p hsa-miR-33b-3p hsa-miR-423-3p hsa-miR-448 hsa-miR-490-3p hsa-miR-532-3p hsa-miR-550a-5p hsa-miR-586
hsa-miR-592 hsa-miR-615-3p hsa-miR-675-3p
